Set: PMC7545986-thnov10p11507s2.xlsx-up-regulated In gRNA CasRX-Gene Symbol
Species: Homo sapiens
Database: Enrichr library Rummagene signatures
Study: PMC7545986
Set type: gene sets mined from supplementary tables of open-access papers
Resource: https://rummagene.com/

Labelled up (30):
ARHGAP8, BCL2L2, ELFN2, FNIP2, GPHRA, GPHRB, ID2, IFNAR2, PAG1, PPP2R2B, RAD54B, RANBP2, RASA4, RASA4B, REL, RUMY1, RUMY2, RUMY3, RUMY4, SLX1A, SLX1B, SMIM11, SRCAP, TAF4B, THBS1,
TVP23B, TVP23C, TVP23C-CDRT4, ZBED6, ZNF367
